# extrinsic component of endosome membrane

Organism: Rattus norvegicus
Source: Gene Ontology annotations
Aspect: cellular component
Evidence codes: ISO sequence orthology

The component of an endosome membrane consisting of gene products and protein complexes that are loosely bound to one of its surfaces, but not integrated into the hydrophobic region.

Genes annotated directly (1):
- Snx10 (sorting nexin 10): located in, ISO

Further genes annotated to more specific terms (2):
Gripap1, Snx1

Identifier: GO:0031313
Parent terms: is a extrinsic component of organelle membrane; part of endosome membrane
Child terms with annotated genes: extrinsic component of postsynaptic endosome membrane (2)
